STX16
Homo sapiens, miEAA, miRTarBase mature

microRNAs (73):
hsa-miR-6787-3p, hsa-miR-4295, hsa-miR-30a-5p, hsa-miR-301a-3p, hsa-miR-30c-5p, hsa-miR-4643, hsa-miR-1252-3p, hsa-miR-369-3p, hsa-miR-19b-3p, hsa-miR-5692b, hsa-miR-1468-3p, hsa-miR-214-5p, hsa-miR-148a-3p, hsa-miR-3150a-5p, hsa-miR-455-3p, hsa-miR-148b-3p, hsa-miR-200b-3p, hsa-miR-8084, hsa-miR-3646, hsa-miR-550a-5p, hsa-miR-144-3p, hsa-miR-30b-5p, hsa-miR-548aw, hsa-miR-548x-5p, hsa-miR-519e-3p,
hsa-miR-6514-3p, hsa-miR-515-3p, hsa-miR-29b-2-5p, hsa-miR-1271-3p, hsa-miR-6499-3p, hsa-miR-299-5p, hsa-miR-1205, hsa-miR-550a-3-5p, hsa-miR-324-3p, hsa-miR-659-3p, hsa-miR-590-3p, hsa-miR-193b-3p, hsa-miR-4789-3p, hsa-miR-101-3p, hsa-miR-6811-3p, hsa-miR-6736-3p, hsa-miR-152-3p, hsa-miR-301b-3p, hsa-miR-17-3p, hsa-miR-100-3p, hsa-miR-5692c, hsa-miR-3150b-5p, hsa-miR-130a-3p, hsa-miR-30e-5p, hsa-miR-548f-5p,
hsa-miR-3158-5p, hsa-miR-200c-3p, hsa-miR-374b-5p, hsa-miR-548aj-5p, hsa-miR-429, hsa-miR-544a, hsa-miR-93-5p, hsa-miR-548g-5p, hsa-miR-130b-3p, hsa-miR-24-3p, hsa-miR-3666, hsa-miR-374a-5p, hsa-miR-3928-3p, hsa-miR-4724-5p, hsa-miR-454-3p, hsa-miR-33b-3p, hsa-miR-3065-3p, hsa-miR-383-3p, hsa-miR-30d-5p, hsa-miR-19a-3p, hsa-miR-331-3p, hsa-miR-466, hsa-miR-1184
